Phenotype: Neoplasm of the thyroid gland
Species: Homo sapiens
Database: Human Phenotype Ontology gene annotations
Description: A tumor (abnormal growth of tissue) of the thyroid gland.
Identifier: HP:0100031
Parent terms: is a Abnormal thyroid morphology; is a Neoplasm of the endocrine system
Child terms with annotated genes: Thyroid adenoma (11); Thyroid carcinoma (51)

Genes with this phenotype in their diseases (21):
- PTEN (phosphatase and tensin homolog): Cowden syndrome (ORPHA:201, occasional); Lhermitte-Duclos disease (ORPHA:65285, frequent); Segmental outgrowth-lipomatosis-arteriovenous malformation-epidermal nevus syndrome (ORPHA:137608, occasional)
- NPAT (nuclear protein, coactivator of histone transcription): Familial colorectal cancer Type X (ORPHA:440437, occasional)
- PMS1 (PMS1 homolog 1, mismatch repair system component): Lynch syndrome (ORPHA:144, occasional)
- MSH6 (mutS homolog 6): Lynch syndrome (ORPHA:144, occasional)
- MLH1 (mutL homolog 1): Lynch syndrome (ORPHA:144, occasional)
- BMPR1A (bone morphogenetic protein receptor type 1A): Familial colorectal cancer Type X (ORPHA:440437, occasional)
- ATM (ATM serine/threonine kinase): Familial colorectal cancer Type X (ORPHA:440437, occasional)
- MSH2 (mutS homolog 2): Lynch syndrome (ORPHA:144, occasional)
- PIK3CA (phosphatidylinositol-4,5-bisphosphate 3-kinase catalytic subunit alpha): Lynch syndrome (ORPHA:144, occasional)
- PMS2 (PMS1 homolog 2, mismatch repair system component): Lynch syndrome (ORPHA:144, occasional)
- EPCAM (epithelial cell adhesion molecule): Lynch syndrome (ORPHA:144, occasional)
- POLE (DNA polymerase epsilon, catalytic subunit): Familial colorectal cancer Type X (ORPHA:440437, occasional)
- TGFBR2 (transforming growth factor beta receptor 2): Lynch syndrome (ORPHA:144, occasional)
- MUTYH (mutY DNA glycosylase): Familial colorectal cancer Type X (ORPHA:440437, occasional)
- BRCA2 (BRCA2 DNA repair associated): Familial colorectal cancer Type X (ORPHA:440437, occasional)
- LMNA (lamin A/C): Atypical Werner syndrome (ORPHA:79474, frequent)
- SEMA4A (semaphorin 4A): Familial colorectal cancer Type X (ORPHA:440437, occasional)
- KRAS (KRas proto-oncogene, GTPase): Lynch syndrome (ORPHA:144, occasional)
- POLD1 (DNA polymerase delta 1, catalytic subunit): Familial colorectal cancer Type X (ORPHA:440437, occasional)
- RPS20 (ribosomal protein S20): Familial colorectal cancer Type X (ORPHA:440437, occasional)
- CHEK2 (checkpoint kinase 2): Familial colorectal cancer Type X (ORPHA:440437, occasional)

Further genes annotated to more specific terms (49):
CDC73, MDM2, KEAP1, KCNJ10, DPF2, APC, CDKN2B, NF1, JAG1, CASP10, FOXI1, FOXE1, AKT1, RET, SRGAP1, SMARCB1, SEC23B, SMARCD1, SMARCA4, DICER1, GREM1, MSH3, ARID2, FAS, SOX4,
PRKAR1A, PRDM10, FLCN, CDKN2A, FASLG, HEPACAM, NRAS, TP53, ARID1A, PDE11A, SMARCC2, NTRK1, MEN1, CDKN1B, HABP2, SOX11, WRN, HRAS, MINPP1, ARID1B, NKX2-1, SLC26A4, SMARCE1, TG
